Organism: Caenorhabditis elegans
Source: WormBase phenotype annotations

Genes whose perturbation gives this phenotype (3):
- ced-5 (Dedicator of cytokinesis protein 1): (allele) WBPaper00040757
- par-4 (Serine/threonine-protein kinase par-4): (allele) WBPaper00038098
- rga-3 (Rho-GAP domain-containing protein): (RNAi) WBPaper00049021

Phenotype: actomyosin contractility defective
Animals exhibit defects in the flow rate or targeting of the cortical actomyosin network, which occurs during polarization as well as contraction of the contractile ring, compared to control animals.
Identifier: WBPhenotype:0002004
Parent terms: is a embryonic polarity variant; is a actin organization biogenesis phenotype; is a cytokinesis variant
